Disseminated superficial actinic porokeratosis ORPHA:79152
Homo sapiens, Enrichr library Orphanet Augmented 2021

Set type: genes associated with a disease
Resource: http://www.orphadata.org/

Genes (101):
ACAT2, ADCK5, ADRM1, AHCY, APEH, ARMC6, ASL, ATAD3A, BCAT2, BCL2L12, BOP1, CCDC137, CLPP, COASY, CTU2, CYC1, DDOST, DDX49, DDX54, DHCR7, DOHH, DPP3, EBP, EIF5A, FAM174C,
FARSA, FBXL6, FDFT1, FDPS, FDXR, FPGS, GALE, GALK1, GFER, HACL2, HGH1, HSD17B10, HSPBP1, IFRD2, ISOC2, ITPA, LONP1, LSS, LYPLA2, MLST8, MOGS, MPV17L2, MRPL12, MRPL28, MRPL38,
MRPL4, MRPS2, MRPS34, MTFP1, MVD, MVK, MYDGF, NCLN, NOC2L, NOC4L, NSDHL, NTHL1, NUBP2, NUDT8, PCYT2, PEMT, PES1, PMPCA, POLD2, PSMD3, PUF60, PUSL1, RCE1, RHBDD3, RPUSD1,
RRP9, SAC3D1, SARS2, SHMT2, SIRT6, SLC17A9, SLC25A1, SLC25A10, SLC33A2, SLC52A2, SLX9, TARBP2, TBL3, TELO2, THOP1, TIMM13, TMED9, TMEM161A, TRAF7, TTLL12, TUFM, TUT1, VARS1, WDR18, YIF1A,
ZNF593
